Organism: Homo sapiens
Source: ChEA3 tissue library, colon
Content: genes co-expressed with the factor in samples of this tissue

Co-expressed genes (300):
FAM111B GABRA1 MORC1 RFTN1P1 OR13I1P ZFP37 STARD6 OFCC1 ZMAT4 MYADML PRSS29P HJURP IGHVII-23-1 NIM1K RP11-358L22.2 DMRTA2 HMGN1P14 AMBN ZNF284 RPSAP45 ADAM29 GPR155 CST2 AK6P2 ESRRG
ASB4 RP11-444E17.6 LIN52 SLC35D4 RP11-294O2.1 USP26 IGFL4 TMEM105 AC026248.1 PIGM CUBNP1 RP5-828K20.1 GBP1P1 CFAP52 DNAH9 BEST3 OR10K1 FGF20 PLA2G4D C16orf82 RP11-758G22.2 HTR2C GABRB1 CTD-2089O24.2 RP11-762H8.2
CEP41 MARK2P4 AKNAD1 GRM7 FAM9B RP11-451G4.2 OPRD1 DLGAP1 CTD-2062F14.2 DHFR OR4C2P RP13-130D24.1 AMD1P4 RP11-444J21.2 CHAF1B INHBB SRD5A1 SPATA17 G6PC3 ARMC10 METTL6 MTND5P33 TRIM49 RP4-614C10.4 CFAP157
RP11-329N22.2 LINC02898 INTS4P1 FGD5P1 NKD1 GINS4 ZNHIT3 RP11-203I2.2 ALK CNTN5 BNIP3P28 HSPE1P23 COL19A1 RP13-235E23.1 RPL5P9 RP11-62L10.1 KCNV1 MYL10 RP11-179A10.2 OR10AE1P OR4A2P SLC35G4 RP3-514P16.1 GNAL OR11Q1P
LRTM3 RP11-24B13.2 CTSLP2 RCN2 RP3-428A13.1 RP11-43A1.1 CYCTP RP1-253B10.2 TEX15 RP11-484L7.1 NKX2-1 OR8B6P NLRP11 MRLN AFG1L SPATA21 CASP14 TRBV12-5 CHTF8P1 RP11-402K9.1 SP5 SERPINB10 RP11-515C16.7 TET1P1 HDAC1P2
LSM5 ANKRD20A3P CDK4P1 PRR11 GSX1 CFAP68 CHRM5 CIROZ RP11-116B13.1 UNGP1 NYAP2 VWC2 NMNAT1P1 JAKMIP2 RAET1E MSANTD2P1 LDLRAD1 TRIM49D2 RP11-547L9.1 SCLY RAB39A CICP22 AC013470.8 CFAP107 MRPL42
RP11-805L22.2 CPLX2 VN1R8P FRMPD2 SMC1B ACADL CNBD1 ZNF780A NPAP1P2 BTBD7P1 RP11-64C12.3 WDR62 SLC22A11 ABTB3 UBTFL9 REDIC1 MTCO3P21 KRT18P59 ADCY8 CLLU1 NTRK3 PAICSP7 CARS1P2 RP11-809N15.3 TPRXL
GXYLT1P4 WDR17 RPS5P7 CA14 PHACTR3 KLHL33 STIP1P3 GFRAL RGSL1 DCLRE1C ANKUB1 DNAI7 BRD7P2 DYNAP RAD1 MRPS18BP1 PLA2G2C RP11-589F4.2 SLC25A48 ZSWIM5P3 PROS2P ACTR3B RP4-669B10.6 RP11-313I2.13 TOGARAM2
ZNF99 RPSAP48 MTCO1P43 FGF12 GRIK2 CNTN6 KCNJ14 ANKRD20A8P RP11-801G16.2 RP11-159K7.1 RPS3AP30 OR11A1 OPHN1 GLB1L3 MTRF1LP1 SCYL3 RP11-864N7.1 STPG2 RP11-77G22.2 C9orf85 CACNA1E ABCC9 RP11-465I4.3 PSMC1P4 WNK3
SLITRK5 IL1RAPL2 LRRC72 RP3-388M5.8 CALCR RPS6KL1 SOX5P1 MORN3 LPA EI24P2 TRPM3 CHRNB4 CTD-2552B11.3 CEP43 RP11-529A4.4 RP11-386I23.1 FAM9C ORC6 CTC-320C6.1 SYT14 OPRM1 RPL37P4 RBM22P2 OR4A46P RP11-312B18.1
TRPC5OS ATAD3C CLIC4P3 C9orf153 LINC02210 TCF24 CA6 SPATA31F2P IQCF3 CTD-2651B20.4 FBXO36 AOPEP AP000860.2 RP11-400G3.3 DBF4B HMGB3P17 STK31 HTRA4 CTD-2299E8.1 C2CD3 CTD-2568A17.1 EIF5A2 AC104304.4 SLC30A8 RP11-362F19.2
ZNF234 AF241726.2 DUXA RP6-186E3.1 CNIH3 TRIP13 ISM1 LRRC69 AMER3 AC151960.1 ZNF385D VENTXP4 RP11-531F16.3 BPIFC PLD5 TRUB2 DOCK8-AS1 HMGB1P26 SYT12 RP11-354K4.1 FOXL2NB B3GAT1 SPA17P1 RP13-140E4.1 CDH12

Transcription factor: DLX6 (distal-less homeobox 6)
